Organism: Rattus norvegicus
Source: Alliance of Genome Resources disease annotations
Evidence codes: IEA electronic annotation

Associated genes (1):
- Ubap1l (ubiquitin associated protein 1-like): implicated via orthology, IEA based on UBAP1L (Hsa)

Disease: Zeitz-Han retinal dystrophy
A retinal degeneration that is characterized by a variable retinal phenotypes, predominantly described as rod-cone dystrophy with some patients clinically diagnosed as having retinitis pigmentosa, but also including cases of cone-rod and cone dystrophy and that has material basis in homozygous or compound heterozygous mutation in the ubiquitin-associated protein (UBAP1L) gene on chromosome 15q22.
Identifier: DOID:0081462
Synonyms: RETINAL DYSTROPHY, ZEITZ-HAN TYPE
Parent terms: is a retinal degeneration
